phosphate ion transmembrane transport
Homo sapiens, Gene Ontology annotations

The process in which a phosphate is transported across a membrane.

Identifier: GO:0035435
Synonyms: phosphate ion membrane transport
Parent terms: is a phosphate ion transport; is a transmembrane transport
Child terms with annotated genes: phosphate ion export across plasma membrane (1); mitochondrial phosphate ion transmembrane transport (1)
Aspect: biological process
Evidence codes: IBA biological aspect of ancestor; IDA direct assay; IEA electronic annotation; IMP mutant phenotype; TAS traceable author statement

Genes annotated directly (15):
- SLC37A4 (solute carrier family 37 member 4): involved in, IDA PMID:21949678; IBA
- SLC17A7 (solute carrier family 17 member 7): involved in, IEA
- SLC25A10 (solute carrier family 25 member 10): involved in, IBA
- SLC34A1 (solute carrier family 34 member 1): involved in, TAS; IEA
- SLC20A1 (solute carrier family 20 member 1): involved in, TAS; IBA
- XPR1 (xenotropic and polytropic retrovirus receptor 1): involved in, IMP PMID:23791524; IMP PMID:25938945; IMP PMID:31043717
- SLC37A2 (solute carrier family 37 member 2): involved in, IDA PMID:21949678; IBA; IEA
- SLC17A1 (solute carrier family 17 member 1): involved in, TAS; IEA
- SLC34A3 (solute carrier family 34 member 3): involved in, TAS
- SLC34A2 (solute carrier family 34 member 2): involved in, TAS
- SLC20A2 (solute carrier family 20 member 2): involved in, TAS; IBA
- SLC25A3 (solute carrier family 25 member 3): involved in, IBA
- ANKH (ANKH inorganic pyrophosphate transport regulator): involved in, IEA
- SLC37A1 (solute carrier family 37 member 1): involved in, IDA PMID:21949678; IBA; IEA
- VDR (vitamin D receptor): involved in, IDA PMID:32354638

Shown not to apply (1):
- SLC37A3 (solute carrier family 37 member 3): involved in, IDA PMID:21949678
